# FCERI mediated NF-kB activation

Organism: Rattus norvegicus
Source: Reactome, Enrichment Map gene sets
Note: members projected from human orthologs

Genes (106):
- AABR07034730.2
- AABR07060971.1
- AABR07061001.1
- AABR07065782.1
- AABR07065808.1
- AABR07065812.2
- AABR07065813.1
- Bcl10 (BCL10, immune signaling adaptor)
- Card11 (caspase recruitment domain family, member 11)
- Chuk (component of inhibitor of nuclear factor kappa B kinase complex)
- ENSRNOG00000062324
- ENSRNOG00000062682
- ENSRNOG00000062762
- ENSRNOG00000062853
- ENSRNOG00000062915
- ENSRNOG00000062976
- ENSRNOG00000063148
- ENSRNOG00000063329
- ENSRNOG00000063340
- ENSRNOG00000063341
- ENSRNOG00000063422
- ENSRNOG00000063550
- ENSRNOG00000063572
- ENSRNOG00000063707
- ENSRNOG00000063791
- ENSRNOG00000064041
- ENSRNOG00000064061
- ENSRNOG00000064085
- ENSRNOG00000064245
- ENSRNOG00000064481
- ENSRNOG00000064582
- ENSRNOG00000065160
- ENSRNOG00000065181
- ENSRNOG00000065237
- ENSRNOG00000065406
- ENSRNOG00000065564
- ENSRNOG00000065629
- ENSRNOG00000065670
- ENSRNOG00000065675
- ENSRNOG00000065690
- ENSRNOG00000065855
- ENSRNOG00000066010
- ENSRNOG00000066072
- ENSRNOG00000066203
- ENSRNOG00000066380
- ENSRNOG00000066406
- ENSRNOG00000066431
- ENSRNOG00000066785
- ENSRNOG00000066812
- ENSRNOG00000066814
- ENSRNOG00000066904
- ENSRNOG00000066922
- ENSRNOG00000066926
- ENSRNOG00000066971
- ENSRNOG00000067010
- ENSRNOG00000067025
- ENSRNOG00000067233
- ENSRNOG00000067273
- ENSRNOG00000067516
- ENSRNOG00000067603
- ENSRNOG00000067643
- ENSRNOG00000067679
- ENSRNOG00000067883
- ENSRNOG00000068055
- ENSRNOG00000068059
- ENSRNOG00000068381
- ENSRNOG00000068499
- ENSRNOG00000068847
- ENSRNOG00000069193
- ENSRNOG00000069427
- ENSRNOG00000069491
- ENSRNOG00000069766
- ENSRNOG00000069828
- ENSRNOG00000069901
- ENSRNOG00000069940
- ENSRNOG00000070091
- ENSRNOG00000070192
- ENSRNOG00000070244
- ENSRNOG00000070247
- ENSRNOG00000070810
- ENSRNOG00000070812
- ENSRNOG00000070816
- ENSRNOG00000070832
- ENSRNOG00000070933
- ENSRNOG00000070986
- ENSRNOG00000071049
- ENSRNOG00000071091
- Ighl4 (immunoglobulin heavy chain like 4)
- Igkv2-112l1 (immunoglobulin kappa variable 2-112 like 1)
- Igkv8-30l1 (immunoglobulin kappa chain variable 8-30 like 1)
- Igkvl-ps6 (immunoglobulin kappa variable like, pseudogene 6)
- Igkvl10 (immunoglobulin kappa variable like 10)
- Igkvl12 (immunoglobulin kappa variable like 12)
- Igkvl13 (immunoglobulin kappa variable like 13)
- Iglc1 (immunoglobulin lambda constant 1)
- Igll1 (immunoglobulin lambda-like polypeptide 1)
- Ikbkb (inhibitor of nuclear factor kappa B kinase subunit beta)
- Ikbkg (inhibitor of nuclear factor kappa B kinase regulatory subunit gamma)
- Lyn (LYN proto-oncogene, Src family tyrosine kinase)
- Malt1 (MALT1 paracaspase)
- Map3k7 (mitogen activated protein kinase kinase kinase 7)
- Prkcq (protein kinase C, theta)
- Tab1 (TGF-beta activated kinase 1/MAP3K7 binding protein 1)
- Tab2 (TGF-beta activated kinase 1/MAP3K7 binding protein 2)
- Tab3 (TGF-beta activated kinase 1 (MAP3K7) binding protein 3)
- Traf6 (TNF receptor associated factor 6)

Identifier: R-RNO-2871837.1
